Organism: Homo sapiens
Source: GenCC gene-disease validity submissions

Genes (1):
- LAMA4 (laminin subunit alpha 4): moderate (autosomal dominant, Ambry Genetics); limited (autosomal dominant, ClinGen) PMID:16204254 PMID:17646580; limited (autosomal dominant, Illumina) PMID:11809810 PMID:16204254; strong (autosomal dominant, Labcorp Genetics (formerly Invitae)) PMID:17646580 PMID:26406308; 1 more

Disease: dilated cardiomyopathy 1JJ
Identifier: MONDO:0014095
